Disease: Septopreoptic holoprosencephaly
Species: Homo sapiens
Database: Orphanet rare diseases and associated genes
Description: A rare subtype of holoprosencephaly characterized by midline fusion limited to the septal and/or preoptic regions of the telencephalon without a significant frontal neocortical fusion. Midline craniofacial malformations are generally mild and include solitary median maxillary incisor and pyriform sinus stenosis. Other reported manifestations include language delay, learning difficulties, and behavioral disorders. Imaging reveals abnormal fornix, absent or hypoplasic anterior corpus callosum, and unpaired anterior cerebral artery.
Identifier: ORPHA:280195
Parent terms: is a Holoprosencephaly

Associated genes (15):
- CDON (cell adhesion associated, oncogene regulated): disease-causing germline mutation(s)
- CRIPTO (cripto, EGF-CFC family member): disease-causing germline mutation(s)
- DISP1 (dispatched RND transporter family member 1): disease-causing germline mutation(s)
- DLL1 (delta like canonical Notch ligand 1): disease-causing germline mutation(s)
- FGF8 (fibroblast growth factor 8): disease-causing germline mutation(s)
- FOXH1 (forkhead box H1): disease-causing germline mutation(s)
- GAS1 (growth arrest specific 1): disease-causing germline mutation(s)
- GLI2 (GLI family zinc finger 2): disease-causing germline mutation(s)
- NODAL (nodal growth differentiation factor): disease-causing germline mutation(s)
- PTCH1 (patched 1): disease-causing germline mutation(s)
- SHH (sonic hedgehog signaling molecule): disease-causing germline mutation(s)
- SIX3 (SIX homeobox 3): disease-causing germline mutation(s)
- STIL (STIL centriolar assembly protein): disease-causing germline mutation(s), PMID:29785796
- TGIF1 (TGFB induced factor homeobox 1): disease-causing germline mutation(s)
- ZIC2 (Zic family zinc finger 2): disease-causing germline mutation(s)
